Abnormal Response To Injury MP:0005164
Mus musculus, Enrichr library MGI Mammalian Phenotype Level 4 2024

Set type: genes associated with a phenotype
Resource: http://www.informatics.jax.org/

Genes (45):
- Omg (oligodendrocyte myelin glycoprotein)
- Gpx1 (glutathione peroxidase 1)
- Elane (elastase, neutrophil expressed)
- Egr1 (early growth response 1)
- Mpo (myeloperoxidase)
- Prmt7 (protein arginine N-methyltransferase 7)
- Il13 (interleukin 13)
- Sirt7 (sirtuin 7)
- Adora2b (adenosine A2b receptor)
- Ifng (interferon gamma)
- Vwf (Von Willebrand factor)
- Fibcd1 (fibrinogen C domain containing 1)
- Cp (ceruloplasmin)
- Grid2 (glutamate receptor, ionotropic, delta 2)
- Nrip1 (nuclear receptor interacting protein 1)
- Bach1 (BTB and CNC homology 1, basic leucine zipper transcription factor 1)
- Ptgs2 (prostaglandin-endoperoxide synthase 2)
- Plau (plasminogen activator, urokinase)
- Ptger2 (prostaglandin E receptor 2 (subtype EP2))
- Col6a1 (collagen, type VI, alpha 1)
- SERPINA3
- Pparg (peroxisome proliferator activated receptor gamma)
- Bmal1 (basic helix-loop-helix ARNT like 1)
- Ppbp (pro-platelet basic protein)
- Klk6 (kallikrein related-peptidase 6)
- Clock (clock circadian regulator)
- Ddit3 (DNA-damage inducible transcript 3)
- Afap1l2 (actin filament associated protein 1-like 2)
- Adamts7 (ADAM metallopeptidase with thrombospondin type 1 motif 7)
- Thbd (thrombomodulin)
- CCL13
- Serpine2 (serine (or cysteine) peptidase inhibitor, clade E, member 2)
- Kpnb1 (karyopherin subunit beta 1)
- Npas2 (neuronal PAS domain protein 2)
- Myc (Myc proto-oncogene, bHLH transcription factor)
- Pla2g4a (phospholipase A2, group IVA (cytosolic, calcium-dependent))
- Glp1r (glucagon-like peptide 1 receptor)
- Gnrhr (gonadotropin releasing hormone receptor)
- Trpv4 (transient receptor potential cation channel, subfamily V, member 4)
- Krt15 (keratin 15)
- Habp2 (hyaluronic acid binding protein 2)
- Emilin2 (elastin microfibril interfacer 2)
- Vtn (vitronectin)
- Chst14 (carbohydrate sulfotransferase 14)
- Panx1 (pannexin 1)
